RELB (RELB proto-oncogene, NF-kB subunit) (part 3 of 6)
Homo sapiens, GTRD 20.06

Method: at least one ChIP-seq meta-cluster of the factor in the promoter, -1000 to +100 bp from the transcription start site

Bound genes, continued:
AC009509.2, ASS1P10, ENSG00000278020, JMJD8, ZNF207, EPOP, DCTN1, AC010997.3, DNAJC9, ZNF106, TPI1, SEMA6C, LIX1L, ITFG1, PARL, PSME2, PRDM2, SDF2L1, SPSB1, IKBKB-DT, RFXAP, LRR1, PSME1, BABAM1, EDN1,
TTC1, IL17RB, TRIM69, NUDT16L1, ENSG00000254607, SYNJ2BP-COX16, ENSG00000271298, IFITM1, RPS12P5, TTC41P, RPS14, H2BC17, KHSRP, UBE2Q2P2, DRC11, AP002856.1, SMARCA4, ANP32E, RHNO1, SPRYD3, IGFBP2, HDAC2, ENSG00000282199, IFT70B, DMTF1,
ZNF672, ENSG00000115239, ZNF653, RNVU1-6, SH3KBP1, P2RY12, MKLN1, SHROOM3, AC100793.2, OTUD6B-AS1, MECR, ENSG00000231417, NDUFB11, RNU7-26P, MTUS1, THADA, PKMYT1, SLC25A3, RHOG, NCAPH, NPDC1, USP6NL-AS1, TEPSIN, ADGRG7, AL050403.2,
PPRC1, RPL22L1, BMP2K, RNU6-1331P, FEM1AP2, ENSG00000253695, MIR1225, PANK2, ZNF134, DIAPH3, AP001432.1, ANKRD40, AL354892.1, TMEM220, STON1, GID8, TBC1D19, ENSG00000215006, HNF4A, RPS6KB1, SP6, FASTKD2, PPM1K, RPL21P31, TMC8,
AC110769.2, AP005121.1, MYH9-DT, SNX25, LINC02404, ING4, SELENOM, ASH1L, HEXIM2, CIART, PAK1, CCL3L3, SLIRP-OT1, CHAF1B, RBM6, TIFAB, ENSG00000261886, RNU6-1304P, ENSG00000258082, PPP1R11, LOC100128655, FZD6, AC138057.1, RRP7A, ZC3H8,
VAPB, ENSG00000264920, LOC100132172, DIS3, RASSF9, AC091271.1, ENSG00000255093, ADIRF, PAFAH2, AC010980.1, SLC25A5, WDR37, NGLY1, ANTKMT, SOCS7, ETV5, ENSG00000278982, RITA1, RPS6KA1, AC009542.1, NEDD8-MDP1, RNU6-1105P, RPL19, HDDC3, AC107375.1,
RANBP10, ARL5B, TMEM135, DPP7, EIF4E, ENSG00000226028, ENSG00000222604, CD63-AS1, H2AC21, RNU1-8P, MGME1, ENSG00000238755, KCTD13, BZW1, BTBD19, NDUFS1, ENSG00000272104, CCDC25, C3orf18, ENSG00000232504, TIMM10, IL12B, CASD1, AC016027.1, RBFOX3,
TNP1, BIN2, IKBKG, SLC2A6, AC013762.1, INTS6, TRIM2, AC114489.1, KLC1, SLFN13, RBM12, REXO4, ENSG00000268804, AC005757.1, PPP1R3E, BOC, ENSG00000273340, H2AC17, SLC39A13, WNT5B, TNFAIP2, VPS52, ATP11B, CMAS, ZNF518A,
ZNG1A, PSMC3, CDK9, NUP62CL, SLC68A1, PWWP3A, SMARCD2, TMPOP2, GLYR1, ERAL1, PRPF39, CEP78, ENSG00000167774, AC006055.1, SNORD114-28, PIWIL4, GNG2, WDR91, ST3GAL2, AJUBA, RELB, ENSG00000280426, OR7C2, C19orf25, RNU2-37P,
LAMC1, RNU6-1262P, RNA5S17, EIF4G1, LOC105370489, HOXC5, TMEM191A, SQSTM1, GOLPH3L, RPS21-DT, ENSG00000255513, JARID2-AS1, FOXJ1, GRIK5, GGPS1, ANKMY1, PPP2R5C, PPP6R3, GCDH, RPL3, VRK3, SCRN2, TNFSF15, TARS1, RCAN1,
KIF16B, STAG1-DT, KIF11, FAF1, GPR19, ENSG00000272693, POGLUT2, ZNF24, QRSL1, ENO1-AS1, LINC01215, SSTR2, TEAD4, DGCR2, PHF7, SNRPB2, STX5-DT, FBXO44, ATXN7, PTGR2, CA13, TMEM70, CDKL5, PPP1CC, MT-TH,
LOC100128093, ENSG00000279071, TMEM169, CROCCP3, ZBTB35, GRIA2, CAMK1G, ATG16L2, KRT42P, RGS6, ZBTB17, ENSG00000272205, JPX, AL162274.1, EXOSC5, TMEM14C, RAB33A, DEDD2, HLA-DMA, ZC3H11A, ENSG00000270917, LOC124904671, PTPRG, GBGT1, PURG,
PINX1, AC084125.1, IMMP1L, PDCD7, AC118553.1, TRAPPC2B, H3-3A, TBCC, NME5, RAB29, DLX2, SLC25A26, LOC100129215, PRR5, LRP4-AS1, IL10, ID3, RPL7AP60, RABGEF1, NKAPP1, CLIP3, NBEAL1, ALOX12B, ENSG00000231424, MT-ND2,
MGAT3, ENSG00000263293, RBBP4, AC007950.2, STK3, SPCS1, BECN1, RNU7-54P, ENSG00000249249, LRRTM3, ENSG00000229836, PNRC2, USP53, RIOK2, DLGAP4-AS1, CR2, SNORD43, OSER1-DT, ATF2, TSPAN14, RASGRF1, ANKRD17, LINC01748, CTRB2, HERC1,
ADO, AC144831.1, ENSG00000265469, AC008280.3, BCAM, TSPYL1, RPL31P29, PIGZ, COQ6, DRC11L, GGCTP1, ZNF717, CYLD, KLHL42, LOC105372988, CPNE8, MCOLN2, SLC35A4, STAM, PANK3, DRC7, ENSG00000236617, SIRT4, Metazoa_SRP, CHEK1,
SGF29, SPX, TLE6, SEC63, AC004771.4, CYP4F12, CARM1, ENSG00000279161, TAT-AS1, ENSG00000283224, KCND1, SPPL2B, LINC02090, CIDEC, MIR3941, ENSG00000240063, SF3A3, TP53BP1, STAT5B, KCTD21-AS1, ENSG00000254850, EIF1AX, USP39, GSDME, WDR5,
ARHGEF3, LYAR, DHH, GLIS2, ENSG00000213904, BOD1L1, GPATCH11, ENSG00000205414, YAP1-DT, CALCOCO2, EZH2, ENSG00000255292, ENSG00000279930, CCAR1, GLOD4, ENSG00000151611, NDUFB10, ENSG00000272192, RORA-AS1, LOC105371735, HEATR5B, RNU6-1231P, TIAM1, TEAD2, HIBADH,
AC117394.2, LOC124905170, MNMIP1, RALGAPA1, LOC105370769, ITGA3, ETFB, SMARCE1, NBEA, CSNK1A1, PTGER4, RNF168, INKA1, DNAAF4, MZT2B, ENSG00000259827, ZNF623, CALU, KPNB1, STK31, ASTN2, RABAC1, ENSG00000257414, SMAD4, PMF1,
TRIM9, IFRD1, TRIP11, ENSG00000260658, ENSG00000223653, ENSG00000250672, RNA5SP155, ENSG00000257390, RN7SKP13, ADGRE5, PREX2, CABIN1, UAP1, KIF23-AS1, ILK, SELENOH, KCTD2, PSRC1, SNHG33, PEAK3, AC009495.3, ENSG00000119812, NDUFV2, SLC25A39, NEUROG3,
MUS81, PSMD8, UCK2, ENSG00000278953, FHIP2B, ENSG00000260657, CHRNA6, PLAC8, ANXA11, LINC00303, ALG3, AL672277.1, SMIM30, ENSG00000266296, ENSG00000227036, FAR2, LOC105376060, AP001062.3, PECAM1, RPLP0, CMKLR1, ENSG00000273047, ATOSA, SLFN12L, PCYT2,
CYB5R4, CTSD, AC053503.5, NEURL2, RPL34P35, OASL2P, DGKD, ENSA, EIF4H, RNU4ATAC, NKD1, LRCH4, PNPO, LOC101928893, HINFP, CDKN2AIP, PIP4P2, NOTCH2, H2BC26, MAP2K4, ENSG00000258325, DUSP1, PTPN5, PPP2R5A, CCDC186,
TEX48, ENSG00000256861, BMP1, ENSG00000124593, LINC01864, EIF2B3, SPATA24, MIR4727, JPH4, GARS1, PML, IFI27L1, AC006449.6, SNRNP200, KBTBD3, PCOLCE, MAP3K10, ENSG00000232265, ENSG00000280755, BTN2A1, OSBP, ARGLU1, KDM3A, FBXL8, CST5,
GLYCTK, FBP2P1, RXYLT1, LRG1, RRP1, IDNK, EXT1, ATXN1, NDUFB7, TSC22D1-AS1, WASH3P, PEDS1-UBE2V1, SIAH1, TNIP3, SOX5, LRRC20, RNA5SP445, PKD1P6, CRELD2, RAET1L, ENSG00000282381, GRAMD1B, AL136309.4, EEF1A1, SUPT4H1,
PPP1R7, POLR1G, LAIR1, ORC2, RECQL4, TMEM263-DT, AC090415.2, CPPED1, AL592424.1, SMARCD1, DHH-AS1, EFHD2, SEZ6L2, RPP21, AC021491.3, METRNL, GPAM, HSP90AB1, LRTM1, CCDC175, PSMB8-AS1, ZNF426-DT, ZNF646, SNORD115-25, SAP30BP,
LCORL, CAMK2B, SPN, ECH1, DYNC2I1, ARID1A, USF3, WARS2, NDUFC2-KCTD14, RPL4, ENSG00000258656, ZCWPW1, MIR6892, CIC, LEPROT, DCAF11, ZNF670, FGF14-AS2, PIP4K2B, CCDC68, JADE1, SNRNP25, UVSSA, TCP11L1, SCNN1G,
LINC03040, SRA1, AC004825.2, HOXB3, GSTA4, EDDM13, COQ8B, SPIRE2, CFLAR-AS1, DDX42, ZC3H15, ZNF678, EP300, DGCR8, ENSG00000279753, CFAP299, LAMA2, EML2, ENSG00000229931, PPP1R10, KCNK10, TMPRSS12, FNDC3B, ESRRA, ATP6V1C1,
ENSG00000246334, AC010271.2, EID1, GPKOW, TXNDC17, CCDC137, AL355490.2, EVC2, ENSG00000225138, NR2F2, REC8, DERL3, SLC23A2, ENSG00000203804, GTF2IP12, AC007731.3, MIR3150BHG, SLC25A13, TSLIG3C, ENSG00000226668, MARF1, CDK5R1, LCMT2, RAPGEF5, ENSG00000223458,
LOC100129367, ENSG00000178734, ENSG00000271918, NECTIN1, SNUPN, SNRPA1, AC133065.1, POLQ, PFDN2, PRMT9, SMARCC2, ENSG00000229672, WASHC4, ENSG00000235988, CDIPTOSP, CCL19, SERINC5, EMP3, CAPRIN2, SLC9A3-OT1, RNF141, CDK5RAP3, KCNN3, CHCHD1, SLC66A3,
BDKRB2, PKN3, ZCCHC2, GNA13, ST3GAL3, DENR, PHOSPHO2, ENSG00000273179, CDC37L1, MROH2A, SRRM3, TP63, CCNI, TRGV3, AC113382.2, HS1BP3, INSRR, LYRM1, MED26, TMEM63C, ATRAID, KANSL1L, DPP6, EEF2K, DVL2,
ENSG00000268465, PPIB, BHLHE22, HECTD4, LGALS1, PPM1F, FRMPD4, LY9, MPC2, AC026470.3, AC008742.1, ENSG00000260342, ENSG00000255485, SPICE1, METTL5, ENSG00000178882, POSTN, BUD23, SHKBP1, KPNB1-DT, AC018607.1, ENSG00000270673, TNIP1, LOC105372165, STMN3,
RPL13P5, DGAT2, MUC12-AS1, ENSG00000213137, KGD4, SNORD15B, ENSG00000163156, GDI2, NDUFA2, CLN8, ENSG00000233723, LINC02215, HDAC11-AS1, NR3C2, RWDD2B, ZNF337-AS1, PDGFA-DT, ZNF706, APBA3, CDC25B, RNVU1-34, AC100830.3, STAG3L1, ZFR, MIA2,
LINC01780, CATIP-AS1, AL513327.3, ZNF700, FZD5, TEDC2-AS1, NFIX, RNA5SP415, ENSG00000259678, OXA1L-DT, KPNA3, RPTOR, STXBP2, AC067817.1, TOM1, ENSG00000270419, RMDN3, CKMT2-AS1, TTYH1, B4GALT5, TSPAN4, REV3L, GRSF1, DRG1, ZNF345,
ENSG00000256950, PPP4C, AC079305.3, LINC02202, UTP4, ZFP36, PPFIA1, NTM, SQLE, PRMT1, MIR4435-2HG, ADAMTS20, HIP1R, PNO1, RN7SL30P, GALNT18, ENSG00000205056, IFT56, EIF2AK3-DT, AL391069.3, DMD, MAP3K4-AS1, LMLN, UBE2D4, APH1A,
ATG5, ANAPC10, PON2, TATDN3, TRIM34, SOD1, SNRNP70, PREB, FAM86FP, CPAP, CSGALNACT2, ZBTB43, SNORD115-17, BLOC1S4, KRTCAP2, HIPK1-AS1, ENSG00000272677, PSMC2, AC027601.3, CTIF, SDCBP2, CASP4, KANSL1-AS1, RCC1L, SCLY,
IMPA1, ZNF281, RNA5SP408, NDUFB8, LGALS9, SKI, ENSG00000197099, ENSG00000181222, NCLN, WDR38, ABITRAM, LOC124902280, DCAF13, ENKUR, LHFPL2, DRC9, RHOA, TOPBP1, SLC22A23, NLRP2, GDPD1, MIR4418, ENSG00000258924, RN7SL68P, SMAD7,
TMPO-AS1, CCDC9, AC005540.1, MOCS2, PPP6C, AL162258.2, PCF11, ENSG00000235042, PSPH, NFKBIZ, HRH1, TDRD3, AFG1L, Z68871.1, ZFAND2A, BYSL, TMEM94, AC087289.2, RN7SL692P, PPARA, RPS3AP18, LRRC37A5P, HCFC1, GNL1, PGM5,
H2AX, YAE1, RPS12P28, C2orf15, SELPLG, LAMTOR3, Z82244.2, MIA3, IMMP2L, NAA60, ERCC4, STK40, AP001180.2, AC087388.1, PLPP3, ZNF799, AL157944.1, ATOX1, VTI1A, SNRPE, XRCC5, AC083880.1, LINC01152, MSH6, USP27X,
PGM5P2, LINC01115, FLI1, RSL24D1, ICA1L, C1orf21, RNMT, SLC12A6, NSRP1, COA3, LOC100128548, GAS2L1, AL161729.2, DUSP4, LIAS, CDH17, TAF1C, POU6F2, RNA5SP362, TERF1, CCS, ICE1, NR4A2, BOLA1, GRAMD4,
AC093484.2, CZIB, INVS, HBP1, RABGGTA, HPS3, ASH2L, ZC3H12D, C6orf141, HAUS3, CCDC32, KNL1, ATXN1L, KIF1A, PUM1, RSPH1-DT, ENSG00000166984, CCDC184, SESN1, MIR320A, WBP1, KCNH2, AL034374.1, ENSG00000197536, PHIP,
LAP3, PRG3, MCM3AP-AS1, APOO, ERMP1, MT-RNR2, SLC25A51, ADAM3B, ENSG00000279489, STN1, TRAPPC9, VPS13B, ZHX2, SLC29A3, CIAO2A, SUPT5H, CCDC159, ZNF668, MEOX1, UQCR11, YIPF5, ZNF219, SNRPG, SENP6, HELB,
LPIN2, SP140L, GLG1, LPP-AS2, RHOBTB2, TPTE2-AS1, WNT5A, STRAP, CLPP, SLC39A1, RNU4-75P, LRIG1, ZNF746, MATN1, OTULIN-DT, OST4, SPAG1, ZNF597, CENPL, IL7R, ENSG00000250770, LRRC27, LOC105372295, TRAPPC6B, NALT1,
ZBED8L, ENSG00000283669, LCN1P1, PCDH1, CASP8, ENSG00000259826, MARK4, TRPT1, MAHAC, STT3A-AS1, SUPT6H, PEBP1, ENSG00000214298, CHURC1-FNTB, AC090607.5, LBX2, SALL2, NUP188, EBF1, LINC02724, ENSG00000259115, PPIP5K2, HCFC1R1, FAAH2, PHLDA3,
OCA2, P2RY6, VPS25, AC015849.2, STAP2, AL450468.1, ZNF587, SSBP4, ELAC2, ACTN1-DT, CCDC82, ARID3B, CAVIN3, MT-TA, SPNS3, LSM14A, ENSG00000278013, AL138966.2, TIMP1, AC007686.2, RPS27L, CIMIP6, AC021491.1, ZNF596, ENSG00000274760,
APP-DT, FLT3LG, H2AC12, SELENOS, SCAMP3, MCM3, CARF, TMEM41B, WASHC2C, RNF145, ZNF862, MTHFD2, RIBC1, FEN1, GPATCH4, IRF9, DRC10, DDX3X, SIK2, FBXL5, SPAG4, ENSG00000238221, S100A2, FBL, DNAJC8,
MIIP, NUDT9, CSAD, N4BP2, TNFRSF10A-DT, ITGB1, LINC00240, LRPPRC, JUNB, HEXIM1, PNLDC1, LCP1, OLMALINC, KLKP1, ENSG00000226461, MAPK1, ANKRD26P3, CEBPZ, DDX20, AC090506.1, ENSG00000236930, TP53BP2, LOC107984948, PDIA4, AL645608.1,
HORMAD2, NADSYN1, RFNG, KAT5, AGA, CIT, CWC27, Vault-3, KIAA0319L, TMEM254, CLPTM1L, COMMD1, ENSG00000267312, KATNAL1, OSTC, ENSG00000274322, PDZD9, YLPM1, AC135803.1, ENSG00000253549, THUMPD1, TFF1, BPNT1, ENSG00000254358, DRC5,
ERMAP, AP002478.2, GFOD2, LXN, KCNJ5-AS1, DCLRE1A, MRPS7, ZNF337, CARD19, NAA40, ZNF165, AL162311.3, ARMH3, CKS1B, ERV3-1, ATP6V0D1-DT, SUV39H2, PDLIM7, TEX14, GPC1, MINDY1, WWTR1-AS1, GTF3C3, PIK3CB, ENSG00000179082,
ZBTB22, STMP1, PRP4K, HES1, EXOSC9, DIMT1, ZNF76, GABRD, DTD2, PROCA1, SKP1, AL359397.1, BLOC1S3, SCAANT1, MCUR1, AC245014.3, LOC102724594, NLRX1, DELE1, BEND3, AC091493.1, ENSG00000196096, ENSG00000197912, ENSG00000256725, DDX50,
BAG6, RASGRP1, MIR4437, AC012653.2, KANTR, ZNF768, LOC101929268, SLC6A4, SEC14L1, CLDND1, LRRC57, APOBEC3G, MIR4531, MRPL35, ENSG00000225675, RALB, ENSG00000278586, ANK2, TCEA2, ENSG00000270560, AL139412.1, TBC1D2B, ENSG00000279123, HNF4G, MPP7,
EXD3, ENSG00000267583, PHLDB1, NPHP3, AC020910.5, PYURF, FGR, MAPK1IP1L, ARMH4, AC010105.1, SLC9D1, ENSG00000280187, RFX2-AS1, VPS41, LMAN1, TRAP1, SLC4A5, ABTB2, RBM39, MAEA, ENSG00000223599, HNRNPDL, FADD, CBLB, DCAF1,
RTP4, ENSG00000230310, FAM187B2P, CIROZ, AP4B1-AS1, AC096920.1, PIK3CD-AS2, ANAPC5, MAVS, ITPRIPL2, MLF2, AD000671.3, ENSG00000259349, PTPN7, COG7, PCID2, NPIPB2, LAMTOR5-AS1, ATP2C1, KMT5A, KCNH4, TXN, TRAPPC3, RNU6-390P, LINC02098,
CHTF18, RN7SL328P, RAB21, RSPRY1, KLF3, SP1, TRAJ44, PEX11B, LINC03103, ENSG00000273155, DMWD, HOXA1, ENSG00000267598, JRKL, TARBP1, EFHC1, SNIP1, ST7-OT4, IDH2, ZBTB11, KRT28, AC006483.2, AL138762.1, GPBP1, ENSG00000257129,
FOXD3-AS1, CFAP61, NMT2, NIPA2, LIME1, ENSG00000252839, CAPG, ANKRD65, SF3A1, MAGOHB, MLX, PDF, ANKRD2, CYP3A5, GTPBP6, GABARAPL2, SREK1, C1orf52, BBLN, TRAK1, SLF2, DNAJC28, ENSG00000233529, ALG1, ENSG00000183308,
PDE8B, IL1RN, NDST1, KLC4, PFDN1, SMPD4, AC003666.1, ENSG00000276100, CENPU, ZKSCAN8, AL583722.2, CFAP20DC, BIN1, MAP4K5, GOLM2, AL450344.2, LOC100506444, LFNG, MTAP, BRPF3, CPSF1, DDX31, C3orf38, ENSG00000246250, SMAP2,
ADGRL1, GJA10, PAH, KIF2A, PIK3AP1, SERTAD4, PLEKHA8P1, CEMP1, SLC61A1, PFN1, AC008443.4, EXOC5, ZNF625, C10orf88, AC008764.6, ETFDH, ROR1-AS1, RABEPK, GALE, ZMYND12, ENSG00000238287, TBP, AKR1D1, AC093871.1, AL662844.4,
ROMO1, ISOC2, EARS2, TMEM221, MAT2B, ENSG00000259788, YTHDF1, PTCH1, PTCD3, ATOH8, ESD, PLLP, TXN2, AC074212.1, H2AC7, SPECC1, ZC3HAV1, KDM1A, LACTB, CD52, SATB1, AC007786.3, ENSG00000257155, PAPSS1, FGF9,
NMT1, TOB2, SNRPA, ZNF263, LINC00578, FBXO36, TOP1MT, AL049780.2, ENSG00000225914, RN7SL521P, LRIG3, KIF20B, ENSG00000256594, MRPL22, GMEB2, SERGEF, LRRC45, PRKAG2, CNIH1, CCR10, S100A4, LINC00926, DYDC1, MFF, MKKS,
DLG2, PLPP6, RN7SL176P, SAMHD1, PET117, COPS2, NCK2, RMI2, MIR1262, HSPA6, ENSG00000186448, TMEM115, PSMC6, H3C4, GTF2H2C, SAMD4A, DDX18, ARHGAP44, RPL30, CALR3, LINC03062, TMED7, ABCA11P, MRPL50, HOTAIRM1,
POLR2J2, MXD3, TMEM44, ENSG00000278077, AP001178.1, RUSF1-DT, CHPF2, GRIK4, EXOSC10, METTL25B, ACAP1, MIR3929, WDR75, CACNA1S, WDR77, ENSG00000264187, ENSG00000257341, STX16, ACBD3, ZSCAN22, ENSG00000273025, TMEM147-AS1, MMS19, MAPDA, PLEC,
ENSG00000272438, PAWRP1, FYTTD1, APRT, WDFY2, LOC124903956, C5orf24, NFATC1, GPR157, HUWE1, LINC01635, GTF2A1-AS1, PRPSAP2, NUBP1, RPL10A, NT5DC4, CHD1L, AL161669.1, AC012150.1, CAMTA2, ENSG00000279865, H3P25, SUGT1P3, NID1, RRN3P3,
NXF1, MAML2, FENDRR, PRPF3, ZNF132, AC010319.3, ATG101, C1orf21-DT, IGHV7-34-1, NRROS, YIPF3, RNF139-DT, MCOLN3, PSMC1, ARRDC3-AS1, AC060766.6, PPP1CA, RNU7-27P, TAF15, NOXA1, DACT3-AS1, PUS1, LOC105369728, SVOPL, CD81,
FBXO33, AC007349.2, STX18, CNN3, S100A1, ENSG00000272259, ENSG00000234590, BIRC2, AL442128.2, ABCB9, LINC00309, TRAPPC5, LOC284798, TNFSF4, SPIN4, PSMD10, GRM4, MIR193BHG, SCG5, AL121944.1, CYB5D1, HIF3A, GHRL, HAGHL, METTL25,
MED21, TAPBPL, TM2D3, EFEMP2, CENPS, ECE1-AS1, ENSG00000245552, HECTD2, UCHL3, RFC4, HLTF, GPI, NUDT18, SLC35C1, STX12, HUNK, ENSG00000227262, PPP3CB, IL6ST, CXCL10, KRTAP12-4, ZDBF2, SBNO2, ENSG00000256407, NLE1,
TAL1, HYCC1, AC127024.2, SLC2A1, ALG8, ACYP2, BCRP2, PPP5D1P, H2BC12, RCOR1, UBE2Q2, MPLKIP, MUC13, SH2D3C, RPL8, C12orf42, NEK9, STAT5A, ZNF576, AC011363.1, ENSG00000279789, UBXN2B, EPC1, CR559946.1, CES2,
NCAPG, ANKRD11-AS2, AC006581.1, PEX14, LSM5, PDE2A, CATIP-AS2, LY75-CD302, CHKA, PRPF8, RPS28, MIR4536-1, MCF2L2P1, NXPH3, SLC29A2, AGBL5, CRYZ, MIR5684, RASSF3-AS1, LETM1, LRP4, ZC3H18, AC092295.1, ENSG00000254363, ENSG00000220804,
FAM185A, AC128687.2, TM7SF2, ENSG00000199878, ENSG00000223519, ASF1B, AL133215.1, SLC12A9, MYBL2, ZMYND10, MRPS35, KCNT1, PPIL4, GDF9, SPPL2A, TPT1, TRIM23, AC005332.1, ODAPH, SPATA13, LINC01993, CLPX, WDR76, XIAP, UFSP2,
NFE2L2, ADCK1, CYB5D2, LOC124906209, CLNK, NME1-NME2, BRK1, PPCS, ENSG00000275103, CAMK1, FBXL13, ARHGEF37, FGL1, ELMO2, TNFSF10, HSPA2, RNU6-743P, SLC25A6, BBS1, CCNT1, HAVCR2, COMMD5, DMRT2, ENSG00000254333, EGR2,
EIF2AK3, ENO1P3, AC017104.1, LINC01399, KLHDC4, COLEC11, ZNF304, LTK, TRIM50, RP9P, INO80B, PAX8, TMEM170A, LPAR5, SRP68, DNAI1, PPP1R12C, ENSG00000263063, SLC10A7, DDX23, RPL36AP52, ACSF3, KRABD4, MIR4493, BCL2L12,
HAUS8, MIR5698, ENSG00000265794, WASL, SORL1, NUDT3, PRRC2C, RBBP7, FASTKD3, APIP, TMEM79, PHLDA1, EHF, TUBGCP4, AC120498.9, USH1G, MIR7159, ARL15, GIT2, ENSG00000257336, PLA2G4C, BIRC6, RNF207, SMARCD3, RPL32P3,
NBDY, ENSG00000245694, TUBA4B, EXOC8, JAG1, EVPLL, XRCC6, AIMP2, RNU7-57P, ENSG00000260352, ERVK3-1, HEIH, CPNE2, ZNF292, FITM2, DONSON, ENSG00000283246, PDZD2, NEXN, ENSG00000256028, NLGN3, VSTM2A, ARHGAP18, STAT4-AS1, ENSG00000245526,
PRPF31, IGLV1-47, RPL38, ZNF248, PAN2, DBF4, AFMID, NSUN5, ZNF569, ENSG00000176124, ENSG00000260565, METAP1, RNF8, NPHP4, EFNB2, IRAG1-AS1, RPL10AP6, DEGS1, NFKBIA, RTN3, CD46, DNAJC21, CPNE7, CCM2L, RAB4A,
ABCA15P, AHSA1, VDAC2, RPS2P32, ASIC2, MROH1, SLX4, AC016831.1, ENSG00000250244, STXBP6, MDM2, ENSG00000260778, ENSG00000260005, AC026471.1, FLYWCH1, TRAF3IP2-AS1, DHPS, FAM53B, HM13-AS1, ARFGAP1, ENSG00000261485, DENND10, GNAO1, CDIPT, AC011995.1,
VAV1, GUCY2D, RNF216, DBI, NUCKS1, SETD3, AL121985.1, TRAM2, HOOK1, LINC00624, ENSG00000279227, ZNF512B, ENSG00000240180, IDH1-AS1, R3HCC1, PHF13, AC100778.3, SPAG9, NECAB3, BBOF1, PPP4R3A, ZNF302, SRM, ENSG00000258311, ENSG00000226856,
ENSG00000277108, CYSTM1, TRABD, BNIP3P23, CDK12, HCCS, TCOF1, AKT2, ARRB1, LOC100420084, ENSG00000227195, NDUFV3, RASSF2, AL035701.1, SPACA9, TMEM120B, ENSG00000213888, MBOAT2, ENSG00000258999, TNF, GARIN1B, STK10, ENSG00000253701, URGCP, SUCO,
SLC60A2-DT, ENSG00000264031, PPP2R5D, ENSG00000280247, RNU6-746P, KMT2B, ZMYM2, SORBS2, SMPD4P1, ENSG00000234699, AC012213.4, CCAR2, ECPAS, TMCO1, LAMTOR4, YAP1, CD8A, FIRRE, ATIC, SMIM9, UBIAD1, GSR, RCL1, APOBR, GGNBP2,
TMEM52, TMEM25, CTDSP1, ZBTB49, LINC02569, CENPX, ENSG00000267239, LONP1, AC087500.2, TIMM44, NAGPA, ATRX, MRFAP1, RNU5E-6P, CYP4F60P, ENSG00000103472, ZNF670-ZNF695, LINC01411, ENSG00000253269, MIR4674, ENSG00000279799, UBE2O, CD244, PSMB6, TUBG1,
ENSG00000253320, FCHO1, CCDC86, TPI1P2, BLNK, RNA5SP392, TSTD1, DLGAP4, NLRC5, AC018761.3, RPL5, KTN1-AS1, LSM6, NPW, H3C6, GRK3-AS1, LINC01629, RNU6ATAC, CADM4, PABIR3, ENSG00000281741, NUP133, HELQ, TMSB4X, ATP6V1A,
TANK, MIR548AL, ENSG00000228015, ENSG00000250264, MYH8, B3GALNT2, LCOR, COMMD3, RFX1, PPFIBP2, WDTC1, C9orf78, TIGD7, TLR5, ALG14, SLC37A3, ENSG00000269139, NKAP, MIATNB, TTPAL, LONP2, MRPS34, GALK2, MATCAP2, PHF1,
CRLF3, NBN, SNX8, MTCYBP31, ITGB1BP1, SLC27A4, ELK1, PARN, CNPY4, ENSG00000228158, AL109811.4, AKAP19, ENSG00000258017, ENSG00000227438, AC012073.1, ZWILCH, PSMD2, TMEM11-DT, CBX1, CWC15, CALM2, AL009181.1, TALDO1, SFXN3, PCSK1N,
EIF4EBP2, INKA2-AS1, ZNF701, CLASP1, PLEKHG1, AC024587.2, SUN5, ENSG00000238021, SLC12A2-DT, BCL2L2-PABPN1, MAGI1, C17orf75, GEMIN8, TECPR1, AP000757.2, ITSN1, MSRA, CEBPZOS, ENSG00000251003, LOC124903031, BTNL12P, PNRC1, SAMD14, PHF19, ENSG00000255627,
QTRT1, ENSG00000272853, B3GLCT, POU2F2, ELF2, TPD52, LNPK, ACTN3, SH2B2, TIMM50, AC079171.1, FOSL2-AS1, NAMPT-AS1, LRRC23, ZNF710, DNAJB4, JAK3, ST6GALNAC4, FGL2, SERHL, CRTC3, RN7SL38P, GTF2I, IRX5, CDKL1,
ABCB8, DLST, OR6C72P, ENSG00000260729, WIPI1, TADA2A, FBXO24, SULF2, CNBP, CLDN22, AURKB, LINC02743, EMC4, SHARPIN, RNVU1-14, PDIK1L, LINC03100, ENSG00000283208, E2F3, UBE2F, ENSG00000236514, MT-TR, PIK3C2A, ZNF160, BATF2,
POGZ, SEC23B, DCAKD, BEND6, FKBP11, PLEKHA6, FBXW2, PRRG4, CCRL2, NCOA4, ARRDC3, LOC107984377, RFT1, DPF1, ELP2, EIF2B2, LY86-AS1, ARID4B, RAB8A, C9orf43, PLAU, ENSG00000251450, SLC52A2, SERINC4, AC003092.1,
BTBD7, ENSG00000270665, CRTAP, PRDM8, SNX19, TAF1, ENSG00000253395, AC009522.1, RRN3P1, KLHL18, BCL2, IPO7, RBMS3-AS3, ENSG00000236591, KNTC1, ACOXL-AS1, HJURP, WFDC21P, CCZ1, ACTG1, BCORL1, BPTF, COL6A1, RNF166, COPS5P2,
CAV1, ENSG00000237590, SEH1L, PSD2-AS1, COG2, ATP6V0C, ADSL, ZNF708, ATF1, EIF3L, FANCB, ENSG00000237053, MITD1, PRKACA, ERP27, PDCD6, LINC02453, RNASEH2A, DCTN3, DNAJC9-AS1, IL40, C1orf220, SDCCAG8, INTS14, NCF2,
TRIP13, ENSG00000232117, CNST, SDF2, CDT1, ACVRL1, HS3ST1, ZNHIT6, BLOC1S5-TXNDC5, CLDN23, PHRF1, GSK3B-DT, AKAP11, ENSG00000272562, PPARG, ARB2A, POLA1, SCOC, Z97653.1, AC135782.3, ENSG00000230185, ENTPD1-AS1, ENSG00000228695, GCNT2, KCNA6,
PPP2R2D, ENSG00000276784, NUP88, TSC22D4, CD1D, METTL21A, ACOX1, AIRIM, ZMYM5, IKZF1, RGL2, APBA1, EML3, PTPA, PRSS27, AC012564.1, MCTS1, NCBP2AS2, LPAR6, FMN1, ST3GAL5, KCTD7, ENSG00000282836, DYNLT4, POLR3E,
AP002358.1, TDRD9, CD44, NDUFB4, CTNNB1, DDX60L, HMMR, SSBP3, HSPA4, SH3GLB2, TIMM22, ENSG00000264545, RNU5B-4P, SNX11, CDCA5, C21orf58, TUT7, PNPLA8, COL5A1, FLII, VAPA, ENSG00000188223, PLEKHS1, JRK, UQCRB,
TRAJ11, INCENP, MIR7-3HG, AIP, ENSG00000226356, PCED1A, MTHFD1, AC098850.2, LINC00208, RNA5SP243, POC1B-GALNT4, CIB2, SEC61A1, UBTD1, FGFR2, STX3, RNU4-83P, ZC3H3, LOC124900217, ENSG00000253257, BCL6, KATNBL1, PPFIBP1, ZNF354B, MPC1,
LINC02389, AP006287.2, MRPS2, ANXA2, ENSG00000205794, PPP1R21, STRIP1, NOSIP, GARNL3, CDADC1, FSCN1, DNAI7, ZNF79, ZNF782, HSPA1A, ARF3, ZNF611, ENSG00000233008, ENSG00000252410, SNX10, NUP93-DT, HPS4, S100A11, CASP6, RPL39,
HIRIP3, CFAP57, TFIP11, MT1X, TCEANC2, MAFA, ST13, MIX23, EVPL, VMP1, NF2, TMEM51, SYTL3, DDX27, BOD1, CPT1C, ALKBH7, AREL1, ENSG00000235665, HAT1, ZNF195, MYO15A, RNVU1-4, UFM1, EIF4E2,
LSM10, PIDD1, PCGF5, SLC1A3, CCR3, ENSG00000225885, PCSK7, C14orf93, NAP1L4, THOC6, ABRACL, PROSER2-AS1, MTCP1, ZNF549, HSP90AA1, ENSG00000225193, CIMAP1B, ELK3, MAGEF1, DUSP22, TBC1D17, PSEN1, OTUB1, TFPI2, SLC12A7,
CAMK2G, TLL2, REPS1, RNF169, HAUS7, MRPL24, INTS13, MYG1, RABIF, RRP9, SYS1, HYI, ENSG00000258653, LGALS14, NR1H2, IQCE, RBX1, ICAM1, FAM24B, ZSWIM6, ACSF2, GALK1, IL21R, PCGF2, AC010198.1,
ENSG00000260519, BCL3, NBPF9, LEMD3, LRRC59, ARHGAP27, SP140, RN7SKP9, ANKRD37, ATAD3B, TTC23, PEX3, ENSG00000267432, ZNF280C, SRCAP, LINC01012, SIGLEC6, FAM241B, AC034213.1, DUSP11, SMCR8, AC021188.1, FAM86B3P, SERPINB8, AC114956.1,
BCKDHB, C1orf141, APOBEC3D, VPS11, NEUROG1, LINC03014, VPS45, SNX20, CNOT10, ENSG00000236318, DDB2, SGPP2, ENSG00000176912, ZNF391, WFDC2, ATP1A3, SETDB2, CD2BP2, TTC7A, ACKR3, CRLF2, FN1, TNIK, ASXL3, CDC20B,
PIEZO1, LYPD5, QSOX1, DGAT1, RNU4-2, GPR6, DISP3, AP2A2, SMG1, FURIN, METTL8, BPHL, FBXL19, THAP5, C1QTNF6, FAM111A, TMEM267, RPS18, TMEM190, ENSG00000214265, ST6GALNAC1, MGLL, PRDM1, RCC1, AC068898.2,
ATL2, LINC01275, CYBRD1, ENSG00000280211, ATXN7L2, POLR2H, FSCN3, ENSG00000231265, AL137071.1, NT5E, AGBL3, ENSG00000274605, IARS2, FAM3D-AS1, TMEM198B, SNF8, CEP112, ATL1, MIR188, VPS26C, MDH1B, ENSG00000279407, ENSG00000269859, OSCAR, COMMD9,
ABCA7, RNA5SP146, STK36, TEP1, DNAJC25-GNG10, AC005972.1, SLC9A7, CT66, ENSG00000267858, ENSG00000159239, AL353708.1, NRP1, ENSG00000180389, ZNF23, FBXO41, TUBA8, GABPB1, CAV2, TENM4-AS1, MARVELD1, RAB37, HSD11B1, AC005786.2, ENSG00000262001, RNPS1,
NBPF11, MIR6738, AC091133.1, ENSG00000225069, ZNF462, DIAPH2-AS1, PCYOX1, CCDC9B, RPS8P9, ENSG00000259418, FAM219B, AL031710.2, TMEM219, TMEM229B, ENSG00000272523, PTPN9, PPM1D, PDCD1, TUBB4B, RBBP8-AS1, PTPRA, LAMTOR1, ENSG00000239256, AKNA, AC098934.4,
ENSG00000259943, SLC15A4, OXSM, PARP6, LINC00640, KIAA1614, TMEM106B, ARPC1A, FLAD1, MOV10L1, WDR26, CYRIB, HEATR4, AL352984.1, NADK2, DGLUCY, AL137026.1, RBM15-AS1, BNIP3L, WDR90, UBAC2-AS1, UBE3D, CDC42EP3, ZNF660, MED15,
AC074044.1, ENSG00000258881, NPHP3-ACAD11, GOLIM4, ALKBH1, MEN1, MMADHC, AC067930.1, FRRS1, BATF, ZDHHC8, DMC1, GCN1, TMEM60, MYBPC2, DLG1-AS1, DCK, ENSG00000214973, EPS15L1, PARP8, USP32, GALC, DESI2, MIR766, ENSG00000267120,
ZNF574, AC015802.3, HMCES, CEP104, C6orf136, AC005537.1, SHLD3, SKAP1, ALKBH5, MAB21L4, AC010999.1, EBNA1BP2, GPATCH2, NOB1, ENSG00000278773, OSBPL9, ENSG00000232606, OPA3, HIP1, ENSG00000237879, RHEBL1, OAS2, ENSG00000239293, TNRC18, MED23,
NDUFA7, TST, ZNF526, UQCRC2, LINC02739, PLIN2, ENSG00000214145, RPEL1, ATP12A, LINC00641, FCMR, APAF1, HINT3, NRXN1, ENSG00000280778, PAK2, STYX, SMG5, AC007029.1, TRIM59, LOC105370792, BHLHE40-AS1, PRKD3-DT, MIDN, ZMAT3,
STAU1, ENSG00000229204, GTPBP1, ITGA9-AS1, MEX3C, CDKN3, TCTN3, SNX12, ZNF548, DECR2, ENSG00000243495, IGDCC4, GSS, ENSG00000282682, SV2A, USP27X-DT, LINC01686, RUFY1, HPSE, ERLEC1, ENSG00000137843, PIK3R3, ENSG00000230212, ENSG00000272772, FEM1A,
TGM2, ENSG00000225513, ZNF585B, FFAR2, ENSG00000273734, ARHGEF28, IRF4, CSTF2, DCAF12, DDI2, CTNND1, RTL8B, CENPW, ENSG00000277427, PMS2CL, PSMB7, BAZ1B, AC099524.1, KIAA0232, RFX5-AS1, RPAP2, ENSG00000235363, PARD6B, COMMD4, ENSG00000272556
